Disease: Cole-Carpenter syndrome
Species: Caenorhabditis elegans
Database: Alliance of Genome Resources disease annotations
Description: An osteogenesis imperfecta characterized by craniosynostosis, communicating hydrocephalus, ocular proptosis, marked postnatal growth failure, and distinctive facial appearance.
Identifier: DOID:0060438
Synonyms: bone fragility with craniosynostosis, ocular proptosis, hydrocephalus, and distinctive facial features
Parent terms: is a hydrocephalus; is a osteogenesis imperfecta; is a syndrome; is a craniosynostosis; is a Eye Abnormalities
Evidence codes: IEA electronic annotation

Associated genes (4):
- sec-24.1 (Protein transport protein Sec24C): implicated via orthology, IEA based on SEC24D (Hsa)
- pdi-1 (Protein disulfide-isomerase 1): implicated via orthology, IEA based on P4HB (Hsa)
- M04D5.1 (Thioredoxin domain-containing protein): implicated via orthology, IEA based on P4HB (Hsa)
- pdi-2 (Protein disulfide-isomerase 2): implicated via orthology, IEA based on P4HB (Hsa)
